autosomal recessive nonsyndromic deafness 37
Drosophila melanogaster, Alliance of Genome Resources disease annotations

An autosomal recessive nonsyndromic deafness that is characterized by prelingual onset and has material basis in mutation in the MYO6 gene on chromosome 6q14.

Identifier: DOID:0110495
Synonyms: autosomal recessive deafness 37; AUTOSOMAL RECESSIVE NONSYNDROMIC HEARING LOSS 37; DFNB37
Parent terms: is a autosomal recessive nonsyndromic deafness
Evidence codes: IEA electronic annotation

Associated genes (1):
- jar (jaguar): implicated via orthology, IEA based on MYO6 (Hsa), Myo6 (Mmu)
